sign
Homo sapiens, Harmonizome dataset GeneRIF Biological Term Annotations

Set type: biological term
Association: gene-biological term associations from literature-supported statements describing functions of genes
Measurement: association by literature curation

Genes (35):
APOE, APP, ATP2A3, BFSP2, CDH5, CDKN1B, CHGA, CLCN1, CLEC9A, CRP, CYP7B1, DRD2, DRD4, FGFR1, FMR1, GJB1, IL6, ITGAM, MAPT, MKI67, MYH9, NRP2, PANK2, PDXK, PINX1,
POLG, PROCR, PTEN, RPGRIP1, SEPTIN7, SOX10, SPAST, SPINT1, THBD, VEGFA
